# mitochondrial complex V (ATP synthase) deficiency, nuclear type 4A

Organism: Homo sapiens
Source: GenCC gene-disease validity submissions

Genes (1):
- ATP5F1A (ATP synthase F1 subunit alpha): strong (autosomal dominant, Labcorp Genetics (formerly Invitae)) PMID:34483339 PMID:34954817; strong (autosomal dominant, G2P) PMID:34483339; moderate (autosomal dominant, PanelApp Australia) PMID:23596069 PMID:23599390

Identifier: MONDO:0957254
